Organism: Nakaseomyces glabratus CBS 138
Source: Gene Ontology annotations
Aspect: biological process
Evidence codes: ISO sequence orthology

Genes annotated directly (1):
- PEX21 (Pex21p): acts upstream of or within, ISO PMID:16978390

GO term: positive regulation of protein binding
Any process that activates or increases the frequency, rate or extent of protein binding.
Identifier: GO:0032092
Synonyms: up regulation of protein binding; up-regulation of protein binding; upregulation of protein binding
Parent terms: is a regulation of protein binding; is a positive regulation of binding
